# acetyl-CoA biosynthetic process

Organism: Xenopus laevis
Source: Gene Ontology annotations
Aspect: biological process
Evidence codes: IEA electronic annotation

The chemical reactions and pathways resulting in the formation of acetyl-CoA, a derivative of coenzyme A in which the sulfhydryl group is acetylated.

Genes annotated directly: acts upstream of or within, IEA (6):
acly.L, acly.S, acss1.L, acss1.S, acss2.2.L, acss2.L

Further genes annotated to more specific terms (7):
pdha1.S, pdha1.L, dlat.L, pdhx.L, pdhb.L, pdhx.S, pdhb.S

Identifier: GO:0006085
Synonyms: acetyl-CoA anabolism; acetyl-CoA biosynthesis; acetyl-CoA formation; acetyl-CoA synthesis
Parent terms: is a acetyl-CoA metabolic process; is a acyl-CoA biosynthetic process
Child terms with annotated genes: pyruvate decarboxylation to acetyl-CoA (7)
